Organism: Homo sapiens
Source: Enrichr library Rummagene kinases
Set type: gene sets mined from supplementary tables of open-access papers
Resource: https://rummagene.com/

Genes (390):
MTF1 REST SCRT2 POU6F1 CEBPE NR4A2 EGR2 EN1 GATA2 HOXA2 LHX9 LMX1A FOXD2 TCF7L2 FOSL2 TEF SP4 TBX2 SOX9 ETV2 ZNF740 KLF9 FOXP3 TBX20 HES5
E2F1 PAX3 INSM1 TBR1 TFE3 HSF1 RORC HNF1A BARX1 GMEB2 MAFK PAX4 BSX NOTO POU4F2 ELF3 E2F6 E2F4 KLF16 BCL6B RFX3 UNCX NR2F1 TWIST1 HOXC11
FOXG1 FOXP2 NFIC NFIL3 OLIG2 TP63 FOXO4 PKNOX2 SRF VSX2 NEUROG2 TEAD4 ESR1 ETV1 RAX POU4F1 ZNF263 E2F3 SIX1 TFEB LBX2 FOXA1 HOXD13 EVX2 TP53
ZNF24 ELK4 XBP1 GATA3 JUNB SIX2 VSX1 ONECUT3 HOXB13 IRF5 ELK1 BARHL2 FOXB1 HIF1A POU3F1 SRY RORA THAP1 POU3F2 TBX21 PAX5 FOSL1 RBPJ ONECUT2 MGA
NR4A1 GRHL1 SCRT1 LEF1 IRF2 PKNOX1 RXRG PHOX2A MLX OLIG3 PLAG1 ASCL1 VAX2 HSF2 HINFP GLI2 ISL2 KLF5 TEAD3 TCF7L1 FOS MSX1 HOXA10 MEF2C ZNF354C
NFATC2 IRF7 NHLH1 E2F2 CENPB NR3C2 TFDP3 SOX10 MEF2B ERG MXI1 JDP2 TBX1 PRDM1 ZNF384 TP73 TFAP2A HEY2 E2F8 ZNF282 HOXA5 RHOXF1 GCM1 FOXC1 NRL
NFYA MIXL1 YY1 TFAP2C NKX2-3 GSC2 BHLHE23 CEBPG MEIS3 RELA MEOX2 ONECUT1 EBF1 RUNX3 PBX2 NR2F2 GSC VAX1 MYBL1 POU3F3 MSX2 MYB OLIG1 MEIS3P2 SOX15
NR1H4 HOXD11 GATA6 TFCP2 ESR2 NRF1 SPIB CEBPA CEBPB SREBF2 SP1 HOXC12 HOXC13 NFYB PDX1 GCM2 ISX ERF SP2 NKX6-1 PRRX1 ZNF143 TCF3 HNF4G MZF1
PAX7 TFAP4 TFAP2B ETV4 RFX5 OTX2 HNF1B ZBTB7B ELF1 MAX RREB1 SOX4 ZBTB18 PBX3 TGIF2 HOXC10 RELB MEF2A TEAD1 TEAD2 FIGLA MAFF FLI1 MITF GLIS2
MYBL2 FOXK2 POU2F1 SNAI2 CDX2 NFATC3 USF2 NEUROD2 MYCN GATA5 POU5F1B REL EN2 FOXC2 NKX3-2 YY2 POU6F2 ZBTB7C SPIC DLX6 EGR4 POU5F1 IRF4 LBX1 EMX1
CUX1 FOXO3 PBX1 DBP MEIS2 MNX1 HOXD12 SREBF1 TBXT NFIX MEIS3P1 ELF4 ELK3 NFIA USF1 JUND CTCFL HSF4 HESX1 MYF6 BACH2 KLF13 POU4F3 E2F7 IRF3
EGR3 MEIS1 MAFG JUN GSX1 BHLHE22 RFX2 NR2C2 MSC TBX4 CDX1 TFEC CREB3L1 POU2F2 SP8 HEY1 BHLHE41 PPARG FOXP1 LHX6 RARA HES7 KLF4 ETV3 MEF2D
TBX15 CREB3 ZNF410 POU1F1 MLXIPL ALX3 ZBTB33 IRF8 RFX4 TBX19 SMAD3 HOXB2 FOXI1 NEUROD1 FOXK1 STAT1 MNT GBX1 ATF7 DMRT3 CEBPD NR3C1 IRF1 FEV GSX2
FOXD1 HOXB3 HLF SPI1 SPDEF FOXF2 ZBTB7A BATF3 TCF4 EHF ZIC4 ESRRB ESX1 SOX13 ATF4 ETS1 OTX1 ZIC3 HOXA13 ETV5 BHLHE40 POU3F4 TGIF1 RXRB NKX2-8
TFDP1 KLF14 NFKB2 FOXH1 NFE2 ELF5 PROP1 ZEB1 EMX2 RUNX2 ZIC1 CTCF MEOX1 EGR1 STAT3 FOXO6 LMX1B GRHL2 TBX5 ID4 GBX2 LHX2 ETV6 EOMES GLIS1
NFKB1 CREB1 PITX3 CUX2 SP3 HIC2 EVX1 BORCS8-MEF2B IRF9 FOXL1 NKX6-2 GLIS3 VDR ZSCAN4 RORB

Set: PMC8700284-elife-66512-supp11.xlsx-LSK chromVAR-gene Name LCK
Study: PMC8700284
